GO term: negative regulation of tumor necrosis factor-mediated signaling pathway
Species: Mus musculus
Database: Gene Ontology annotations
Description: Any process that decreases the rate or extent of the tumor necrosis factor-mediated signaling pathway. The tumor necrosis factor-mediated signaling pathway is the series of molecular signals generated as a consequence of tumor necrosis factor binding to a cell surface receptor.
Identifier: GO:0010804
Synonyms: negative regulation of TNF signaling; negative regulation of TNF-mediated signaling pathway; negative regulation of tumor necrosis factor-mediated signalling pathway
Parent terms: is a negative regulation of cytokine-mediated signaling pathway; is a regulation of tumor necrosis factor-mediated signaling pathway
Regulates: negatively regulates tumor necrosis factor-mediated signaling pathway
Aspect: biological process
Evidence codes: IDA direct assay; IEA electronic annotation; IMP mutant phenotype; ISO sequence orthology; ISS sequence or structural similarity

Genes annotated directly (14):
- Tnfrsf11b (tumor necrosis factor receptor superfamily, member 11b (osteoprotegerin)): acts upstream of or within, IDA PMID:29415886
- Peli3 (pellino 3): acts upstream of or within, IMP PMID:23950925; ISO
- Pias4 (protein inhibitor of activated STAT 4): acts upstream of or within, IMP (occurs in keratinocyte) PMID:20054338
- Tank (TRAF family member-associated Nf-kappa B activator): involved in, IDA (negatively regulates tumor necrosis factor-mediated signaling pathway) PMID:8710854
- Cldn18 (claudin 18): acts upstream of or within, IMP PMID:22437732
- Nol3 (nucleolar protein 3 (apoptosis repressor with CARD domain)): involved in, IMP PMID:24440909
- Ptpn2 (protein tyrosine phosphatase, non-receptor type 2): involved in, IMP PMID:15696169
- Dicer1 (dicer 1, ribonuclease type III): acts upstream of, ISO
- Gps2 (G protein pathway suppressor 2): involved in, IMP PMID:22424771
- Ppp2cb (protein phosphatase 2 (formerly 2A), catalytic subunit, beta isoform): acts upstream of, ISO
- Xiap (X-linked inhibitor of apoptosis): involved in, IEA
- Nr1h4 (nuclear receptor subfamily 1, group H, member 4): involved in, IMP PMID:18972444
- Tjp2 (tight junction protein 2): acts upstream of or within, IMP PMID:22437732
- Tax1bp1 (Tax1 (human T cell leukemia virus type I) binding protein 1): involved in, IDA (part of negative regulation of canonical NF-kappaB signal transduction) PMID:18239685; IEA; ISO

Genes annotated directly: involved in, IEA; ISO (5):
Anxa4, Apoa1, Birc7, F2rl1, Traip

Genes annotated directly: involved in, ISS; IEA; ISO (4):
Adipoq, Ccdc3, Gas6, Rffl

Genes annotated directly: involved in, ISO (6):
- H2bc21 (H2B clustered histone 21)
- Naip1 (NLR family, apoptosis inhibitory protein 1)
- Naip2 (NLR family, apoptosis inhibitory protein 2)
- Naip5 (NLR family, apoptosis inhibitory protein 5)
- Naip6 (NLR family, apoptosis inhibitory protein 6)
- Naip7 (NLR family, apoptosis inhibitory protein 7)
